# NOTCH3

Organism: Homo sapiens
Source: Enrichr library BioPlex 2017
Set type: proteins that physically interact with the named protein or belong to its complex
Resource: http://bioplex.hms.harvard.edu/

Genes (19):
- RBPJ (recombination signal binding protein for immunoglobulin kappa J region)
- SLC20A1 (solute carrier family 20 member 1)
- ADAM33 (ADAM metallopeptidase domain 33)
- ANKRD44 (ankyrin repeat domain 44)
- DLK2 (delta like non-canonical Notch ligand 2)
- NEU2 (neuraminidase 2)
- MANSC1 (MANSC domain containing 1)
- ZNF224 (zinc finger protein 224)
- IFNGR1 (interferon gamma receptor 1)
- RABGGTB (Rab geranylgeranyltransferase subunit beta)
- DEFA1 (defensin alpha 1)
- ABCG8 (ATP binding cassette subfamily G member 8)
- DNAJC10 (DnaJ heat shock protein family (Hsp40) member C10)
- ZNF408 (zinc finger protein 408)
- TSPAN3 (tetraspanin 3)
- LRRIQ1 (leucine rich repeats and IQ motif containing 1)
- ZFP41 (ZFP41 zinc finger protein)
- HIF1AN (hypoxia inducible factor 1 subunit alpha inhibitor)
- ADAM32 (ADAM metallopeptidase domain 32)
